# STAT4 (signal transducer and activator of transcription 4)

Organism: Homo sapiens
Source: ChEA3 tissue library, heart
Content: genes co-expressed with the factor in samples of this tissue

Co-expressed genes (300):
NPPA, ZNF385B, KCNA5, RNF175, CHRNE, GJA5, RHCG, KCNMB2, ASPG, DKK3, AMPH, FAM216B, SBK2, NMNAT2, NPPB, ULK4, PCSK1N, CHGB, DHRS7C, RP11-159D12.5, MBOAT1, GLP1R, BRINP3, FOLH1, MYBPHL,
COL21A1, MTND5P32, PRND, GSTM5, CLDN18, FRMD4B, COLQ, COL24A1, PRR32, TBX5, MLPH, KCNQ3, SBK3, KLHL13, NRK, ZNF133, OGN, NAB1, KCNK3, EIF3KP1, MIPEP, FBXL22, RP11-75L1.2, PAM, TMEM71,
SYNPR, ARHGEF25, ABCB4, VASH1, KCNMB1, SFRP1, RP11-644F5.15, GSG1L, SLC27A6, PRLH, GNB5, CCDC146, CPLX3, PPP1R3C, LMAN1L, BEGAIN, SLC45A2, ZNF22, ANKRD18A, CNOT11, PGAM2, ANLN, COG7, FRMD5, ZNF662,
SSPN, SMIM43, RASL11B, GRIA2, ARMCX4, STRIP2, AFAP1L1, COL6A6, MYL9, MXRA5, LPAR3, ARHGEF9, YPEL1, GPRIN3, JAML, GOLGA7B, RP11-392E22.9, VSNL1, QTMAN, AMY2B, GUCY1A2, GAS2L3, DPT, ZNF700, ZFP3,
ZNF211, GABRB2, CCDC88A, CACNB2, RAB33A, MYL4, METTL15, ZNF367, SGSM1, CCN5, PEG3, L3MBTL4, MARK1, ZNF75D, GTF2IRD2B, KIAA1614, PTPN21, SETMAR, MYL7, CX3CR1, NSUN6, ITGA10, FBXO43, LINC00680, SOX5,
GPRASP2, LRRC37A4P, RALGPS1, WASHC2A, ITGB1BP2, DPY19L4, H2BC14, FAM111B, IFT122, HBG2, MYO15B, PRDM11, PRLR, ETV1, GSTM4, C17orf107, TRIL, DAAM1, PBK, GALNT11, AP4B1, TNN, RNASEH2B, COX20, SEMA5A,
C1GALT1C1L, CNTLN, ZNF337, CTD-2554C21.2, FSD2, ZNF736, THAP9, OR10P1, ARHGAP11B, NTN1, TRIM55, CASP7, PTN, HLTF, RNF207, CEP152, SMIM10, ECRG4, AARSD1, ERBB4, B4GALNT3, TNNI3K, HMBOX1, CDKN2C, MED11,
ADGRL3, POPDC1, TRAC, CIB2, UFC1, DMC1, VPS45, GSTM2, UBE2Q2, CFAP20, CUL9, CHKA, PPP1R14C, ARRB1, CCDC181, FAM204A, FAM81A, SAMSN1, PRSS35, MAP6, SPTBN5, HTR4, MB21D2, DCHS1, LRRC37A15P,
NEURL1B, EEF2K, GPRASP3, C1QTNF3-AMACR, SAMD5, CETP, SOX30, RP11-486O13.5, PPIE, ZNF410, PPP1R3B, ARSD, RPS4XP7, MTUS2, LILRB2, GUSBP1, MRPS31P5, DHRS9, CBY1, HSPB2, CMTM2, ACADL, RNF216, EDNRA, CREB5,
ICA1, STING1, TNMD, TLN2, SNAPC5, AIF1, AFG3L1P, CDCA7L, EPB41L4A, AP000347.2, RABGAP1L, HYI, PLB1, HDAC9, S100P, LILRB4, RP11-705C15.2, ILDR2, C14orf93, COX8A, DEPDC1, BTG1, ZNF304, RBP7, CLEC2D,
CORIN, OPLAH, KIF9, ZNF717, ZNF44, ZNF559-ZNF177, B3GALNT1, CEP83, RASGEF1B, TSPAN11, CCDC102B, RNY4P13, POLR3GL, AGAP4, GABPB1, SAP30, CNTN4, PCDH20, PGPEP1L, TMEM26, ZNF275, RASL12, SMIM10L2B, CYP4F35P, AGAP9,
CHTOP, ING5, GSTM1, EEIG2, OIT3, ZNF32, LCORL, GAB1, MLF1, LRRC10, INPP1, RPS26P3, MMP25, ZNF559, H2BC3, FCRL3, OBI1, CDC42EP3, TMEM62, TCEAL2, ZNF140, NMNAT3, TTLL1, HLA-DPB1, PRKAG2
